Organism: Rattus norvegicus
Source: Alliance of Genome Resources disease annotations
Evidence codes: IEA electronic annotation

Associated genes (1):
- Pogz (pogo transposable element derived with ZNF domain): implicated via orthology, IEA based on POGZ (Hsa)

Disease: White-Sutton syndrome
An autosomal dominant intellectual developmental disorder that has material basis in an autosomal dominant mutation of the POGZ gene on chromosome 1q21.3.
Identifier: DOID:0070067
Synonyms: autosomal dominant mental retardation 37; intellectual disability-microcephaly-strabismus-behavioral abnormalities syndrome; MRD37; POGZ-RELATED CONDITION; POGZ-related disorders; WHSUS
Parent terms: is a autosomal dominant intellectual developmental disorder; is a syndrome; is a Craniofacial Abnormalities
